mmu-miR-181b-5p
Mus musculus, Enrichr library miRTarBase 2017

Set type: experimentally supported targets of a microRNA
Resource: http://mirtarbase.mbc.nctu.edu.tw/

Genes (55):
- Adamts9 (ADAM metallopeptidase with thrombospondin type 1 motif 9)
- Aicda (activation-induced cytidine deaminase)
- Ak4 (adenylate kinase 4)
- Ap1g1 (adaptor protein complex AP-1, gamma 1 subunit)
- Aqp3 (aquaporin 3)
- Arhgef15 (Rho guanine nucleotide exchange factor 15)
- Atp2a2 (ATPase, Ca++ transporting, cardiac muscle, slow twitch 2)
- Atp5mc1 (ATP synthase membrane subunit c locus 1)
- Bnc2 (basonuclin zinc finger protein 2)
- C17ORF100
- Casp3 (caspase 3)
- Cbx7 (chromobox 7)
- Cd244a (CD244 molecule A)
- Clmn (calmin)
- Dagla (diacylglycerol lipase, alpha)
- Dipk1c (divergent protein kinase domain 1C)
- Errfi1 (ERBB receptor feedback inhibitor 1)
- Fhip2b (FHF complex subunit HOOK interacting protein 2B)
- Gch1 (GTP cyclohydrolase 1)
- Gpd1l (glycerol-3-phosphate dehydrogenase 1-like)
- Higd1a (HIG1 domain family, member 1A)
- Hk2 (hexokinase 2)
- HLA-A
- Hspa5 (heat shock protein family A (Hsp70) member 5)
- Ikzf2 (IKAROS family zinc finger 2)
- Il6 (interleukin 6)
- Itpk1 (inositol 1,3,4-triphosphate 5/6 kinase)
- Ebf3 (early B cell factor 3)
- Mix23 (mitochondrial matrix import factor 23)
- Msmo1 (methylsterol monoxygenase 1)
- Mxi1 (MAX interactor 1, dimerization protein)
- Nacc1 (nucleus accumbens associated 1, BEN and BTB (POZ) domain containing)
- Ndrg1 (N-myc downstream regulated gene 1)
- Notch1 (notch 1)
- Osbpl3 (oxysterol binding protein-like 3)
- Pabir2 (PABIR family member 2)
- Pdxp (pyridoxal (pyridoxine, vitamin B6) phosphatase)
- Pfkfb3 (6-phosphofructo-2-kinase/fructose-2,6-biphosphatase 3)
- Pitpnc1 (phosphatidylinositol transfer protein, cytoplasmic 1)
- Rad51d (RAD51 paralog D)
- Spp1 (secreted phosphoprotein 1)
- Sgpp1 (sphingosine-1-phosphate phosphatase 1)
- Six2 (sine oculis-related homeobox 2)
- Slc35d3 (solute carrier family 35, member D3)
- Smarca4 (SWI/SNF related, matrix associated, actin dependent regulator of chromatin, subfamily a, member 4)
- Snx25 (sorting nexin 25)
- Stk32a (serine/threonine kinase 32A)
- Tgfb1 (transforming growth factor, beta 1)
- Timp3 (tissue inhibitor of metalloproteinase 3)
- Tmem14a (transmembrane protein 14A)
- Trim2 (tripartite motif-containing 2)
- Tulp3 (TUB like protein 3)
- Uchl1 (ubiquitin carboxy-terminal hydrolase L1)
- Ulk3 (unc-51-like kinase 3)
- Zfp689 (zinc finger protein 689)
